Organism: Homo sapiens
Source: Harmonizome dataset COMPARTMENTS Curated Protein Localization Evidence Scores
Set type: cellular component
Association: protein-cellular component associations by integrating evidence from manual literature curation
Measurement: association by literature curation

Genes (11):
AP1S1, NCALD, RASSF9, AFTPH, AP2A1, AP1G2, SYNRG, CLTCL1, CLTA, CLTC, CLTB

Gene set: trans-golgi network transport vesicle membrane
The lipid bilayer surrounding a vesicle transporting substances between the trans-Golgi network and other parts of the cell. (Gene Ontology, GO_0012510)
